Organism: Candida tropicalis MYA-3404
Source: Gene Ontology annotations
Aspect: molecular function
Evidence codes: IEA electronic annotation

Genes annotated directly (1):
- TPS1: enables, IEA

GO term: alpha,alpha-trehalose-phosphate synthase (UDP-forming) activity
Catalysis of the reaction: UDP-glucose + D-glucose-6-phosphate = UDP + alpha,alpha-trehalose-6-phosphate.
Identifier: GO:0003825
Synonyms: transglucosylase activity; trehalose 6-phosphate synthase activity; trehalose 6-phosphate synthetase activity; trehalose-phosphate synthase activity; trehalose-phosphate synthetase activity; trehalosephosphate-UDP glucosyl transferase activity
Parent terms: is a UDP-glucosyltransferase activity
